ZNF175 (Homo sapiens): relations recorded in curated interaction databases

ZNF175 interacts with ALAS1 (IntAct/BioGRID) [PMID 25416956, 32296183]; CDC42 (IntAct/BioGRID) [PMID 20936779]; GBA1 (BioGRID) [PMID 34644545]; HNF4A (BIND) [PMID 14988562]; KRTAP10-7 (IntAct/BioGRID) [PMID 25416956]; LPXN (IntAct/BioGRID) [PMID 21988832]; LZTR1 (IntAct/BioGRID) [PMID 20211142]; NDEL1 (IntAct) [PMID 31413325]; PSTPIP1 (IntAct/BioGRID) [PMID 25416956]; SNX16 (BioGRID) [PMID 33961781]; YTHDC1 (BioGRID) [PMID 34048709]; ZNF250 (IntAct/BioGRID) [PMID 25416956]; ZNF264 (IntAct/BioGRID) [PMID 25416956, 32296183].